Organism: Homo sapiens
Source: Rat Genome Database disease ontology annotations
Evidence codes: EXP inferred from experiment; IAGP association of genotype and phenotype

Genes annotated directly (38):
- SMC1A (structural maintenance of chromosomes 1A): IAGP from ClinVar PMID:17273969
- DYNC1H1 (dynein cytoplasmic 1 heavy chain 1): IAGP from ClinVar PMID:25741868
- POLG (DNA polymerase gamma, catalytic subunit): IAGP from ClinVar PMID:11555352; IAGP from ClinVar PMID:12210792
- CRELD1 (CRELD disulfide isomerase 1): IAGP from ClinVar PMID:25741868
- PLA2G6 (phospholipase A2 group VI): IAGP from ClinVar PMID:19138334
- COL2A1 (collagen type II alpha 1 chain): IAGP from ClinVar PMID:25741868
- VARS2 (valyl-tRNA synthetase 2, mitochondrial): IAGP from ClinVar PMID:25741868
- CIT (citron rho-interacting serine/threonine kinase): IAGP from ClinVar PMID:25741868
- PTCH1 (patched 1): IAGP from ClinVar PMID:25637381
- WAC (WW domain containing adaptor with coiled-coil): IAGP from ClinVar PMID:25741868
- FOXG1 (forkhead box G1): IAGP from ClinVar PMID:19578037
- CALM1 (calmodulin 1): IAGP from ClinVar PMID:25741868
- GATAD2B (GATA zinc finger domain containing 2B): IAGP from ClinVar; IAGP from ClinVar PMID:25741868
- ATRX (ATRX chromatin remodeler): IAGP from ClinVar PMID:10995512; IAGP from ClinVar PMID:25741868
- EP300 (EP300 lysine acetyltransferase): IAGP from ClinVar PMID:25741868
- TAC1 (tachykinin precursor 1): EXP from CTD PMID:8938667
- TUBB4A (tubulin beta 4A class IVa): IAGP from ClinVar PMID:22791712
- CACNA1C (calcium voltage-gated channel subunit alpha1 C): IAGP from ClinVar PMID:25741868
- SATB2 (SATB homeobox 2): IAGP from ClinVar PMID:25662172
- SARS2 (seryl-tRNA synthetase 2, mitochondrial): IAGP from ClinVar PMID:17576681; IAGP from ClinVar PMID:25741868
- TCF4 (transcription factor 4): IAGP from ClinVar PMID:16199547; IAGP from ClinVar PMID:25741868
- NONO (non-POU domain containing octamer binding): IAGP from ClinVar PMID:25741868
- PURA (purine rich element binding protein A): IAGP from ClinVar PMID:25741868
- ATP6V1A (ATPase H+ transporting V1 subunit A): IAGP from ClinVar PMID:25741868
- SPTAN1 (spectrin alpha, non-erythrocytic 1): IAGP from ClinVar PMID:28492532
- ADCY5 (adenylate cyclase 5): IAGP from ClinVar PMID:11310626
- TMEM161B (transmembrane protein 161B): IAGP from ClinVar PMID:36669111
- MT-ND4 (mitochondrially encoded NADH dehydrogenase 4): IAGP from ClinVar PMID:14581685
- FOXP1 (forkhead box P1): IAGP from ClinVar PMID:28492532
- DYRK1A (dual specificity tyrosine phosphorylation regulated kinase 1A): IAGP from ClinVar PMID:25944381
- PPFIA3 (PPFI scaffold protein A3): IAGP from ClinVar PMID:25741868
- EZH1 (enhancer of zeste 1 polycomb repressive complex 2 subunit): IAGP from ClinVar PMID:25741868
- CIC (capicua transcriptional repressor): IAGP from ClinVar PMID:25741868
- HUWE1 (HECT, UBA and WWE domain containing E3 ubiquitin protein ligase 1): IAGP from ClinVar PMID:7708685
- SMARCA4 (SWI/SNF related BAF chromatin remodeling complex subunit ATPase 4): IAGP from ClinVar PMID:25741868
- VPS13A (vacuolar protein sorting 13 homolog A): IAGP from ClinVar PMID:25741868
- POLR3A (RNA polymerase III subunit A): IAGP from ClinVar PMID:25741868
- SCN8A (sodium voltage-gated channel alpha subunit 8): IAGP from ClinVar PMID:25741868

Genes annotated directly: IAGP from ClinVar (11):
ARID1B AGK ATP1A3 MTO1 BCL11B KMT2A CLCN4 DEAF1 ZDHHC9 DDX3X MED13L

Disease: Sialorrhea
Increased salivary flow.
Identifier: DOID:9003132
Synonyms: Drooling; Hypersalivation
Parent terms: is a salivary gland disease
